Organism: Homo sapiens
Source: Harmonizome dataset MW Enzyme Metabolite Associations
Set type: metabolite
Association: protein-metabolite associations from low-throughput or high-throughput metabolomics studies
Measurement: association by data aggregation

Genes (11):
CANT1 CMPK1 CMPK2 DPAGT1 ENPP1 ENTPD5 ENTPD8 NT5C1B-RDH14 UCK1 UCK2 UCKL1

Set: UMP
Link: https://www.kegg.jp/entry/C00105
